GO term: glucuronosyltransferase activity
Species: Caenorhabditis elegans
Database: Gene Ontology annotations
Description: Catalysis of the reaction: glucuronate acceptor + UDP-alpha-D-glucuronate = acceptor beta-D-glucuronoside + H+ + UDP.
Identifier: GO:0015020
Parent terms: is a UDP-glycosyltransferase activity; is a hexosyltransferase activity
Child terms with annotated genes: galactosylgalactosylxylosylprotein 3-beta-glucuronosyltransferase activity (7); N-acetylglucosaminyl-proteoglycan 4-beta-glucuronosyltransferase activity (1); N-acetylgalactosaminyl-proteoglycan 3-beta-glucuronosyltransferase activity (2)
Aspect: molecular function
Evidence codes: IBA biological aspect of ancestor; IDA direct assay; IEA electronic annotation

Genes annotated directly (4):
- rib-2 (Exostosin-like-3 homolog): contributes to, IDA PMID:17237233
- lge-1 (Glycosyltransferase-like protein LARGE): enables, IBA
- rib-1 (Exostosin-1 homolog): contributes to, IDA PMID:17237233
- sqv-8 (Galactosylgalactosylxylosylprotein 3-beta-glucuronosyltransferase sqv-8): enables, IDA PMID:11005858

Genes annotated directly: enables, IEA (71):
C03A7.13 F10D2.8 F54C1.1 ugt-1 ugt-10 ugt-11 ugt-12 ugt-13 ugt-14 ugt-15 ugt-16 ugt-17 ugt-18 ugt-19 ugt-2 ugt-20 ugt-21 ugt-22 ugt-23 ugt-24 ugt-25 ugt-26 ugt-27 ugt-28 ugt-29
ugt-3 ugt-30 ugt-31 ugt-32 ugt-33 ugt-34 ugt-35 ugt-36 ugt-37 ugt-38 ugt-39 ugt-4 ugt-40 ugt-41 ugt-42 ugt-43 ugt-44 ugt-45 ugt-46 ugt-47 ugt-48 ugt-49 ugt-5 ugt-50 ugt-51
ugt-52 ugt-53 ugt-54 ugt-55 ugt-56 ugt-57 ugt-58 ugt-59 ugt-6 ugt-60 ugt-61 ugt-62 ugt-63 ugt-64 ugt-65 ugt-66 ugt-67 ugt-7 ugt-8 ugt-9 Y43D4A.2

Further genes annotated to more specific terms (8):
glct-1 glct-2 glct-3 glct-4 glct-5 glct-6 mig-22 sqv-5
